Relations of Homo sapiens HMGCS1 in MSigDB transcription factor motif sets, through Pathway Commons

HMGCS1 has its expression controlled by HNF1A; KAT2B; LEF1; MAF; MEIS1; MIF; NR3C1; RFX1; SP1; TCF3; TP53 [PMID 26512780]; ZEB1.